Set: Dermatan sulfate biosynthesis
Species: Homo sapiens
Database: Harmonizome dataset Reactome Pathways 2014
Description: The chemical reactions and pathways resulting in the formation of dermatan sulfate, any glycosaminoglycan with repeats consisting of beta-(1,4)-linked L-iduronyl-beta-(1,3)-N-acetyl-D-galactosamine 4-sulfate units. (Gene Ontology, GO_0030208)
Link: http://www.reactome.org/PathwayBrowser/#/R-HSA-2022923
Set type: pathway

Genes (11):
CSPG5, DSEL, BGN, DSE, CSPG4, BCAN, DCN, CHST14, NCAN, UST, VCAN
